Organism: Caenorhabditis elegans
Source: WormEnrichr library RNAi Phenotypes WormBase 2018
Set type: genes associated with a phenotype

Genes (13):
- tfg-1 (Protein tfg-1)
- F49C12.12 (DUF1648 domain-containing protein;Ribonuclease kappa)
- arf-1 (ADP-ribosylation factor 1-like 2)
- F25H2.4 (MPN domain-containing protein)
- cdc-48.3 (ATPase family protein 2 homolog)
- hsp-4 (Endoplasmic reticulum chaperone BiP homolog;Heat shock 70 kDa protein D)
- lpin-1 (LNS2/PITP domain-containing protein)
- hut-1 (UAA transporter)
- hsp-3 (Heat shock 70 kDa protein C)
- ifo-1 (Intermediate Filament Organize)
- Y71A12B.10 (PB1 domain-containing protein)
- hpo-34 (Protein kinase domain-containing protein;ZM domain-containing protein)
- cdk-1 (Cyclin-dependent kinase 1)

Gene set: endoplasmic reticulum morphology variant WBPhenotype:0001880
